GO term: cellular response to bacterial lipopeptide
Species: Macaca mulatta
Database: Gene Ontology annotations
Description: Any process that results in a change in state or activity of a cell (in terms of movement, secretion, enzyme production, gene expression, etc.) as a result of a bacterial lipopeptide stimulus.
Identifier: GO:0071221
Parent terms: is a response to bacterial lipopeptide; is a cellular response to bacterial lipoprotein
Child terms with annotated genes: cellular response to diacyl bacterial lipopeptide (4); cellular response to triacyl bacterial lipopeptide (3)
Aspect: biological process
Evidence codes: IBA biological aspect of ancestor

Genes annotated directly (1):
- TLR10 (toll like receptor 10): involved in, IBA

Further genes annotated to more specific terms (5):
CD14 CD36 TLR1 TLR2 TLR6
